Organism: Rattus norvegicus
Source: Gene Ontology annotations
Aspect: biological process
Further genes annotated only to more specific terms: 1042
Evidence codes: IBA biological aspect of ancestor; IDA direct assay; IEA electronic annotation; IEP expression pattern; IMP mutant phenotype; ISO sequence orthology; ISS sequence or structural similarity

Genes annotated directly (70):
- Aanat (aralkylamine N-acetyltransferase): involved in, IEP PMID:17014691
- Aif1 (allograft inflammatory factor 1): involved in, IEP PMID:17394154
- Bcl2 (BCL2, apoptosis regulator): acts upstream of or within, ISO | involved in, IEP PMID:18832793
- Casp6 (caspase 6): involved in, IDA PMID:15201138
- Ccl5 (C-C motif chemokine ligand 5): acts upstream of or within, ISO | involved in, IEP PMID:16251240
- Ccne1 (cyclin E1): involved in, IEP PMID:17483238
- Cd38 (CD38 molecule): involved in, IEP PMID:11399650
- Cdkn2b (cyclin-dependent kinase inhibitor 2B): involved in, IEP PMID:15333329
- Cftr (CF transmembrane conductance regulator): involved in, IEP PMID:16051699
- Cited1 (Cbp/p300 interacting transactivator with ED-rich tail 1): involved in, ISS; ISO
- Ctnnb1 (catenin beta 1): involved in, IDA PMID:17888912
- Ctrb1 (chymotrypsinogen B1): involved in, IDA PMID:18211899
- Ctsb (cathepsin B): involved in, IEP PMID:19893052
- Cyp17a1 (cytochrome P450, family 17, subfamily a, polypeptide 1): involved in, IEP PMID:15958400
- Fas (Fas cell surface death receptor): involved in, IEP PMID:17105443
- Fos (Fos proto-oncogene, AP-1 transcription factor subunit): involved in, IEP PMID:18280640
- Fosl1 (FOS like 1, AP-1 transcription factor subunit): involved in, IEP PMID:12770614
- Fosl2 (FOS like 2, AP-1 transcription factor subunit): involved in, IEP PMID:18280640
- Gh1 (growth hormone 1): involved in, IEP PMID:18753332
- Ghr (growth hormone receptor): involved in, IEP PMID:12654216
- Gnao1 (G protein subunit alpha o1): involved in, IEP PMID:9685638
- Grin2b (glutamate ionotropic receptor NMDA type subunit 2B): involved in, IEP PMID:20005040
- Ifi27 (interferon, alpha-inducible protein 27): involved in, IEP PMID:11356686
- Ikbke (inhibitor of nuclear factor kappa B kinase subunit epsilon): involved in, IEA
- Il12rb2 (interleukin 12 receptor subunit beta 2): acts upstream of or within, ISO | involved in, IEA
- Il4 (interleukin 4): involved in, IEP PMID:18231731
- Il6 (interleukin 6): involved in, IEP PMID:19395591
- Ins1 (insulin 1): involved in, IEP PMID:16948396
- Jun (Jun proto-oncogene, AP-1 transcription factor subunit): involved in, IEP PMID:18280640
- Junb (JunB proto-oncogene, AP-1 transcription factor subunit): involved in, IEP PMID:18280640
- Mapkapk2 (MAPK activated protein kinase 2): involved in, IBA; IEA; ISO
- Mapkapk3 (MAPK activated protein kinase 3): involved in, ISS; IBA; IEA; ISO
- Mmp2 (matrix metallopeptidase 2): involved in, IEP PMID:17822627
- Mmp3 (matrix metallopeptidase 3): involved in, IEP PMID:10435007
- Muc4 (mucin 4, cell surface associated): involved in, IEP PMID:12668667
- Nfkb2 (nuclear factor kappa B subunit 2): involved in, IEP PMID:12770614
- Nos3 (nitric oxide synthase 3): involved in, IEP PMID:17591083
- Oxtr (oxytocin receptor): involved in, IEP PMID:10994633
- Pdgfra (platelet derived growth factor receptor alpha): involved in, IEP PMID:15155567
- Pdx1 (pancreatic and duodenal homeobox 1): involved in, IEP PMID:16948396
- Phb1 (prohibitin 1): involved in, IEP PMID:17043753
- Pla2g5 (phospholipase A2, group V): involved in, IEP PMID:11341961
- Pou5f1 (POU class 5 homeobox 1): involved in, IEP PMID:10896787
- Ptges (prostaglandin E synthase): involved in, IEP PMID:16816110
- Ptgs2 (prostaglandin-endoperoxide synthase 2): involved in, IMP PMID:18383135
- Rara (retinoic acid receptor, alpha): involved in, IEP PMID:17078027
- Rela (RELA proto-oncogene, NF-kB subunit): involved in, IEP PMID:10715573
- Scgb1a1 (secretoglobin family 1A member 1): involved in, IMP PMID:12060562
- Sele (selectin E): involved in, IEP PMID:19489247; IBA
- Serpina1 (serpin family A member 1): involved in, IEP PMID:9533938; IEA
- Serpina1fl2 (serpin family A member 1F like 2): involved in, IEA
- Serpina3n (serpin family A member 3N): acts upstream of or within, ISO | involved in, IBA
- Serpine1 (serpin family E member 1): involved in, IEP PMID:20083474
- Skil (SKI-like proto-oncogene): involved in, IEP PMID:19189315
- Slco1b2 (solute carrier organic anion transporter family member 1B2): involved in, IEP PMID:17916651
- Socs1: involved in, IEP PMID:18424750
- Socs3: involved in, IEP PMID:18424750
- Sparc (secreted protein acidic and cysteine rich): involved in, IEP PMID:10703670
- Stat1 (signal transducer and activator of transcription 1): involved in, IDA PMID:17694433
- Stat3 (signal transducer and activator of transcription 3): involved in, IDA PMID:18270592
- Stat4 (signal transducer and activator of transcription 4): involved in, IDA PMID:17694433
- Stat6 (signal transducer and activator of transcription 6): involved in, IMP PMID:18362439
- Synj1 (synaptojanin 1): involved in, IMP PMID:19282871
- Tgfb2 (transforming growth factor, beta 2): involved in, IEP PMID:15899155
- Timp1 (TIMP metallopeptidase inhibitor 1): involved in, IEP PMID:10435007; IBA
- Timp2 (TIMP metallopeptidase inhibitor 2): involved in, IEP PMID:17822627; IBA
- Timp4 (TIMP metallopeptidase inhibitor 4): involved in, IEP PMID:10435007; IBA
- Tp53 (tumor protein p53): involved in, IEP PMID:17651018
- Trafd1 (TRAF type zinc finger domain containing 1): involved in, IEP PMID:11748220
- Tyms (thymidylate synthetase): involved in, IEP PMID:10767379; IEP PMID:9524100

Genes annotated directly: involved in, ISO (9):
- Cd274 (CD274 molecule)
- Col3a1 (collagen type III alpha 1 chain)
- Ddost (dolichyl-diphosphooligosaccharide--protein glycosyltransferase non-catalytic subunit)
- Il6r (interleukin 6 receptor)
- Il6st
- Lifr (LIF receptor subunit alpha)
- Osmr (oncostatin M receptor)
- Sp100 (SP100 nuclear body protein)
- Traf3ip2 (Traf3 interacting protein 2)

Genes annotated directly: involved in, IEA; ISO (7):
- Cxcl16 (C-X-C motif chemokine ligand 16)
- Pml (PML nuclear body scaffold)
- Srf
- Itih4 (inter-alpha-trypsin inhibitor heavy chain 4)
- Aldh1a2 (aldehyde dehydrogenase 1 family, member A2)
- Nfkbiz (NFKB inhibitor zeta)
- Tmem102 (transmembrane protein 102)

Genes annotated directly: acts upstream of or within, ISO (12):
Kcnj8, Avpr2, Heatr9, Bcl2l1, Arpin, Coro1a, Cfh, Mcl1, Comt, Ppp3cb, Acp5, Xcr1

Genes annotated directly: involved in, IBA (9):
Serpina16, Serpina3j, Serpina3c, Serpina3m, Relb, Timp3, Serpina3l, Selp, Sell

GO term: response to cytokine
Any process that results in a change in state or activity of a cell or an organism (in terms of movement, secretion, enzyme production, gene expression, etc.) as a result of a cytokine stimulus.
Identifier: GO:0034097
Synonyms: response to cytokine stimulus
Parent terms: is a response to peptide
Child terms with annotated genes: response to type I interferon (50); response to type II interferon (148); response to type III interferon (5); response to tumor necrosis factor (249); response to interferon-alpha (27); response to interferon-beta (54); response to interleukin-13 (12); response to macrophage colony-stimulating factor (15); response to interleukin-3 (7); response to erythropoietin (15); response to stem cell factor (4); response to interleukin-1 (158); response to interleukin-2 (12); response to interleukin-4 (39); response to interleukin-12 (15); response to interleukin-15 (12); response to interleukin-18 (11); response to interleukin-6 (63); response to interleukin-9 (10); response to interleukin-11 (3); cellular response to cytokine stimulus (1001); response to granulocyte macrophage colony-stimulating factor (15); response to interleukin-17 (28); response to interleukin-8 (7); response to interleukin-7 (27); response to granulocyte colony-stimulating factor (2); response to leukemia inhibitory factor (259); response to chemokine (82)
